Transcription factor: Elf1 (E74 like ETS transcription factor 1)
Species: Mus musculus
Database: DoRothEA
Confidence scale: A (highest, curated) to E (lowest, predicted from motifs or co-expression)

Confidence C, positive mode of regulation (50):
- Meis1 (Meis homeobox 1)
- Arhgap12 (Rho GTPase activating protein 12)
- Brca2 (breast cancer 2, early onset)
- Nfe2l2 (nuclear factor, erythroid derived 2, like 2)
- Ube2h (ubiquitin-conjugating enzyme E2H)
- Med15 (mediator complex subunit 15)
- Sec14l1 (SEC14-like lipid binding 1)
- Aff1 (AF4/FMR2 family, member 1)
- Sbno2 (strawberry notch 2)
- Tacc1 (transforming, acidic coiled-coil containing protein 1)
- Nedd4l (neural precursor cell expressed, developmentally down-regulated gene 4-like)
- Trib1 (tribbles pseudokinase 1)
- Srebf1 (sterol regulatory element binding transcription factor 1)
- D1Pas1 (DNA segment, Chr 1, Pasteur Institute 1)
- Gatad2a (GATA zinc finger domain containing 2A)
- Dyrk1a (dual-specificity tyrosine phosphorylation regulated kinase 1a)
- Ptpa (protein phosphatase 2 protein activator)
- Igf2r (insulin-like growth factor 2 receptor)
- Lsm4 (LSM4 homolog, U6 small nuclear RNA and mRNA degradation associated)
- Sin3a (SIN3 transcription regulator family member A)
- Fndc3b (fibronectin type III domain containing 3B)
- Mafk (Maf bZIP transcription factor K)
- Chd9 (chromodomain helicase DNA binding protein 9)
- Arhgdia (Rho GDP dissociation inhibitor alpha)
- Pttg1ip (pituitary tumor-transforming 1 interacting protein)
- Larp4b (La ribonucleoprotein 4B)
- Map1lc3b (microtubule-associated protein 1 light chain 3 beta)
- Tspan14 (tetraspanin 14)
- Klf9 (Kruppel-like transcription factor 9)
- Sgms1 (sphingomyelin synthase 1)
- Zfp217 (zinc finger protein 217)
- Stk24 (serine/threonine kinase 24)
- Adcy7 (adenylate cyclase 7)
- Ddx3x (DEAD box helicase 3, X-linked)
- Foxn3 (forkhead box N3)
- Foxo3 (forkhead box O3)
- Zfyve28 (zinc finger, FYVE domain containing 28)
- Cyrib (CYFIP related Rac1 interactor B)
- Dpp9 (dipeptidylpeptidase 9)
- Mbnl1 (muscleblind like splicing regulator 1)
- Prkch (protein kinase C, eta)
- Rnf213 (ring finger protein 213)
- Cast (calpastatin)
- Ankmy1 (ankyrin repeat and MYND domain containing 1)
- Pcbp1 (poly(rC) binding protein 1)
- Asap1 (ArfGAP with SH3 domain, ankyrin repeat and PH domain1)
- Aspscr1 (ASPSCR1 tether for SLC2A4, UBX domain containing)
- Myo9b (myosin IXb)
- Rnf38 (ring finger protein 38)
- Cdc42se2 (CDC42 small effector 2)
